Organism: Homo sapiens
Source: Orphanet rare diseases and associated genes

Associated genes (1):
- CYP27A1 (cytochrome P450 family 27 subfamily A member 1): disease-causing germline mutation(s), PMID:20301583

Disease: Cerebrotendinous xanthomatosis
Cerebrotendinous xanthomatosis (CTX) is an anomaly of bile acid synthesis characterized by neonatal cholestasis, childhood-onset cataract, adolescent to young adult-onset tendon xanthomata, and brain xanthomata with adult-onset neurologic dysfunction.
Identifier: ORPHA:909
Parent terms: is a Bile acid synthesis defect with cholestasis and malabsorption; is a Rare syndromic dyslipidemia; is a Genetic subcutaneous tissue disorder; is a Leukodystrophy; is a Neurometabolic disease; is a Rare hereditary metabolic disease with peripheral neuropathy; is a Cerebral lipidosis with dementia; is a Autosomal recessive metabolic cerebellar ataxia; is a Sterol metabolism disorder with epilepsy; is a Rare syndromic intellectual disability without multiple congenital anomalies/dysmorphic syndrome; is a Metabolic disease with cataract; is a Subcutaneous tissue disease
